Transcription factor: EGR2 (early growth response 2)
Species: Homo sapiens
Database: ChEA3 tissue library, hematopoietic
Content: genes co-expressed with the factor in samples of this tissue

Co-expressed genes (300):
RP11-87N3.6, RP11-407N8.4, TRAV37, PRSS29P, RP11-267M23.7, EGR3, CTD-2347I17.1, GNA14, CATSPER1, SPIN2A, RP11-449J3.3, GOLGA2P2Y, VMP1, RP5-945F2.1, LGI4, ZNF140, CDRT4, KIFBP, AC151960.1, RP11-814M22.2, BBS2, RP11-107C16.2, NAMPT, SGK1, ARSG,
NR4A1, SPATA2L, ZCCHC12, DOCK3, BTG2, KRABD1, KIT, SAT1, EGR1, NDUFS5P5, RP11-300D11.3, NOXRED1, PTGS2, ZNF582, NEDD9, UBE2H, RP11-1212A22.7, LRRC37A4P, WFDC2, HSDL1, BTF3P14, NR4A2, RP11-667K14.8, VCPIP1, MESTP1,
HPGD, TBC1D14, CCNT2, RP11-507K12.1, TMEM43, CXCL2, RP13-644M16.4, C19orf38, CD83, IER2, IGHD2-15, CCL3L3, SNX27, JUNB, ASTL, ZFP36, CXCL8, GCSAML, UQCRBP1, RP11-252A24.8, SLC10A1, SRSF11, XXCOS-LUCA11.5, CXCL3, ITM2B,
TLR4, DOCK10, FOSL2, AC018755.16, RNASET2, BHLHE40, TNFAIP3, STX11, CCR1, RPS15AP24, SLC18A2, RP11-274B21.1, TLR2, MAFB, IGHD2-2, PIM3, ETS2, TYROBP, HOXA4, SLC24A3, CEP162, IFNGR1, UBE3B, BNIP2, ZNF100,
NFKBIA, AHR, MCL1, HS2ST1, ZC3H12A, STAU2, UOX, AK3P3, CD86, BRWD3, CTSS, NFKBIZ, CTC-422A18.1, METRNL, C3AR1, DSE, TMEM255A, THAP12P2, CFP, RPL18AP2, PSAP, FMO10P, ITGB2, AGGF1P10, ELF4,
HLA-C, TKTL2, CCL3, MFSD2A, PHF1, IL10RA, NRROS, GXYLT1P1, CD68, GPR183, RAB8B, PILRA, BCL6, OTUD1, CCNP, FCGR1BP, PFKFB3, ZEB2, IFI30, PTGER4, INTS4P2, WNT1, CD14, SLC15A3, IL13RA1,
CD300C, LRP4, CCDC62, CD300E, NR4A3, ATF3, PPP1R15A, EGR4, CCL4L2, COX5BP8, VCAN, KDM2A, CTSH, HLA-B, GADD45B, SLF2, NOD2, CSRNP1, HLX, SETP9, FCGR1CP, ZFP36L1, SIRPA, TMEM176A, CYTIP,
SEPTIN7P6, SERPINA1, ZFYVE1, RP11-514P8.6, HACD4, KLF6, MPEG1, CST3, NINJ1, ANKRD18CP, MIDN, TPM3P4, PDE4D, VSIR, MMP19, HLA-DQB1, TMEM176B, LMO4, IL1B, PPTC7, RNF111, CHMP4B, DUSP5, HEXB, AOAH,
DUSP1, AC013264.1, GAS7, BACE2, RIN3, NLRP3, NME8, KCNQ1, AC108479.2, HLA-A, UBA7, APH1B, DUSP2, LYN, ZYX, TGOLN2, KDM6B, LYZ, SH3BP2, RP11-561B11.2, IL1RN, ZNF680, RP11-848G14.5, PNMA8B, GABARAPL1,
ARRB2, PPAN-P2RY11, GRINA, RAF1, TFIP11, NCF2, PLD1, DDX3X, ADORA2A, CDKN1A, LIPT2, H1-12P, AHNAK, IFNGR2, SMPDL3A, TNFRSF4, CXCL16, NCF1C, SPI1, SLC36A1, CIMAP1B, FGL2, SOCS3, CD300LF, HCK,
FBRS, CTSD, PDZK1P1, MGAT1, HTR7, CAPN14, MS4A14, AL513122.2, C8A, ANXA1, CYLD, SLC16A6P1, GPR141, MS4A6E, IER3, GAA, RP11-432B6.3, TRIB1, RP5-837I24.5, FTH1, GBP2, CYTH1, RABGEF1, HLA-DRB1, NAMPTP1,
ARHGEF10L, MYADM, TYMP, LGALS2, KDM3A, TLR8, GRN, BCL3, SLC6A6, RP11-778J16.2, FMNL1, UBC, TREM1, MYO1F, GAL3ST2, TNIP1, NPEPL1, WDR45B, TNF, PLEKHM2, CPVL, CTSZ, H3C4, PTPN6, TMOD2
